# pseudopodium

Organism: Sus scrofa
Source: Gene Ontology annotations
Aspect: cellular component
Evidence codes: IEA electronic annotation; ISS sequence or structural similarity

A temporary protrusion or retractile process of a cell, associated with flowing movements of the protoplasm, and serving for locomotion and feeding.

Genes annotated directly (1):
- F2RL1 (F2R like trypsin receptor 1): located in, ISS; IEA

Genes annotated directly: located in, IEA (8):
- ARRB1 (arrestin beta 1)
- KLHL41 (kelch like family member 41)
- MAPK3 (mitogen-activated protein kinase 3)
- MYOZ1 (myozenin 1)
- PLA2G6 (phospholipase A2 group VI)
- RAB25 (RAB25, member RAS oncogene family)
- RAF1 (Raf-1 proto-oncogene, serine/threonine kinase)
- VAMP7 (vesicle associated membrane protein 7)

Identifier: GO:0031143
Synonyms: pseudopod; pseudopodial protrusion
Parent terms: is a plasma membrane bounded cell projection
Child terms with annotated genes: pseudopodium membrane (1)
